Organism: Mus musculus
Source: miEAA, GO Annotations indirect mature

microRNAs (50):
- mmu-miR-466p-5p
- mmu-miR-5101
- mmu-miR-1a-3p
- mmu-miR-292a-5p
- mmu-miR-466l-5p
- mmu-miR-298-5p
- mmu-miR-709
- mmu-miR-3074-2-3p
- mmu-miR-30a-5p
- mmu-miR-3071-5p
- mmu-miR-129-5p
- mmu-miR-30e-5p
- mmu-miR-876-5p
- mmu-miR-26a-5p
- mmu-miR-7a-5p
- mmu-miR-381-3p
- mmu-miR-466k
- mmu-miR-3110-5p
- mmu-miR-452-5p
- mmu-miR-9-5p
- mmu-miR-290a-5p
- mmu-miR-337-3p
- mmu-miR-511-3p
- mmu-miR-7a-2-3p
- mmu-miR-24-3p
- mmu-let-7b-5p
- mmu-miR-124-3p
- mmu-miR-466i-5p
- mmu-miR-206-3p
- mmu-miR-126a-5p
- mmu-miR-1187
- mmu-miR-21a-3p
- mmu-miR-5125
- mmu-miR-466a-5p
- mmu-miR-466d-5p
- mmu-miR-30d-5p
- mmu-miR-1198-5p
- mmu-miR-466q
- mmu-miR-34b-5p
- mmu-miR-19b-3p
- mmu-miR-7a-1-3p
- mmu-miR-1897-5p
- mmu-miR-324-3p
- mmu-miR-495-3p
- mmu-miR-466e-5p
- mmu-miR-301b-3p
- mmu-miR-3087-3p
- mmu-miR-199a-3p
- mmu-miR-466l-3p
- mmu-let-7d-5p

microRNA set: behavioral response to cocaine (GO:0048148)
